# apatinib

Organism: Homo sapiens
Source: DrugCentral

Targets (5):
- KDR (kinase insert domain receptor): inhibitor; mechanism of action; pIC50 9; kinase
- CSK (C-terminal Src kinase): inhibitor; pIC50 6.28; kinase
- SRC (SRC proto-oncogene, non-receptor tyrosine kinase): inhibitor; pIC50 6.276; kinase
- KIT (KIT proto-oncogene, receptor tyrosine kinase): inhibitor; pIC50 6.368; kinase
- RET (ret proto-oncogene): inhibitor; pIC50 7.886; kinase
